Organism: Mus musculus
Source: Alliance of Genome Resources disease annotations
Evidence codes: IEA electronic annotation; TAS traceable author statement

Associated genes (1):
- Fah (fumarylacetoacetate hydrolase): implicated, TAS (Fah<2R>) PMID:11209059; TAS (Fah<tm1Mgo>) PMID:10518553; TAS (Fah<tm1Mgo>) PMID:7545495; 1 more | implicated via orthology, IEA based on FAH (Hsa), Fah (Rno), fah-1 (Cel)

Disease: tyrosinemia type I
A tyrosinemia that has material basis in deficiency of the enzyme fumarylacetoacetate hydrolase resulting in an increase in fumarylacetoacetate which inhibits previous steps in tyrosine degradation leading to an accumulation of tyrosine in the body.
Identifier: DOID:0050726
Synonyms: FAH-RELATED DISORDER; hepatorenal tyrosinemia; hepatorenal tyrosinemias; hereditary tyrosinemia, type I; type I hypertyrosinemia; tyrosinemia type 1
Parent terms: is a tyrosinemia
